transient neonatal diabetes mellitus 3
Xenopus tropicalis, Alliance of Genome Resources disease annotations

A transient neonatal diabetes mellitus that has material basis in heterozygous mutation in the KCNJ11 gene on chromosome 11p15.

Identifier: DOID:0061172
Synonyms: TNDM3
Parent terms: is a autosomal dominant disease; is a transient neonatal diabetes mellitus
Evidence codes: IEA electronic annotation

Associated genes (1):
- kcnj11 (potassium inwardly rectifying channel subfamily J member 11): implicated via orthology, IEA based on KCNJ11 (Hsa)
